Disease: progressive myoclonus epilepsy 1A
Species: Rattus norvegicus
Database: Alliance of Genome Resources disease annotations
Description: An Unverricht-Lundborg syndrome that has material basis in homozygous or compound heterozygous in the CSTB gene on chromosome 21q22.3.
Identifier: DOID:0111452
Synonyms: EPM1A
Parent terms: is a autosomal recessive disease; is a Unverricht-Lundborg syndrome
Evidence codes: IEA electronic annotation

Associated genes (1):
- Cstb (cystatin B): implicated via orthology, IEA based on CSTB (Hsa)
